GO term: polynucleotide 5'-hydroxyl-kinase activity
Species: Dictyostelium discoideum
Database: Gene Ontology annotations
Description: Catalysis of the reaction: NTP + 5'-dephosphopolynucleotide = NDP + 5'-phosphopolynucleotide. The polynucleotide may be DNA or RNA.
Identifier: GO:0051731
Synonyms: 5'-dephosphopolynucleotide kinase activity; 5'-hydroxyl polynucleotide kinase activity; polynucleotide 5'-hydroxy-kinase activity; polynucleotide 5'-hydroxyl kinase (phosphorylating) activity
Parent terms: is a phosphotransferase activity, alcohol group as acceptor; is a nucleobase-containing compound kinase activity
Child terms with annotated genes: ATP-dependent polynucleotide 5'-hydroxyl-kinase activity (3)
Aspect: molecular function
Evidence codes: IBA biological aspect of ancestor; IEA electronic annotation; ISS sequence or structural similarity

Genes annotated directly (2):
- clp1 (pre-mRNA cleavage complex subunit): enables, IEA; IBA
- nol9 (NUC156 family protein): enables, IEA; ISS; IBA

Further genes annotated to more specific terms (2):
DDB_G0282695 PNKP
